Gene set: GOBP_NEGATIVE_REGULATION_OF_PROTEIN_AUTOPHOSPHORYLATION
Species: Mus musculus
Database: MSigDB 2026.2.Mm, GO biological process
Description: negative regulation of protein autophosphorylation
Exact source: GO:0031953

Members (5):
Gfra2, Jun, Errfi1, Ptprc, Chp1
